Signature: Brain_Watson02_24genes
Species: Homo sapiens
Database: GeneSigDB
Description: Table 2. GenBank Accession Number  Gene Name  and Reported Chromosomal Localization of Gene Transcripts Differentially Expressed Between WHO Grade I and WHO Grades II and III Meningiomas Only genes with greater than a threefold average expression difference between the sample groups are listed. In the first column (GC)  fold difference levels obtained from microarray analysis are noted. In the second column (RT-PCR 1)  fold difference levels obtained from RT-PCR analysis of the same RNA samples used for microarray analysis (less one WHO grade II meningioma) are noted. In the third column (RT-PCR 2)  fold difference levels obtained from RT-PCR analysis of the expanded sample set are indicated. Gene names indicated by an asterisk have previously reported alterations in expression associated with meningiomas.
Tissue: Brain
Study organism: Human
Platform: affy_HC_G110
Source paper: PMID 12163391, Table21

Genes (24):
- BCR (BCR activator of RhoGEF and GTPase)
- CLK2 (CDC like kinase 2)
- CREB5 (cAMP responsive element binding protein 5)
- EDNRA (endothelin receptor type A)
- ENPP1 (ectonucleotide pyrophosphatase/phosphodiesterase 1)
- GHR (growth hormone receptor)
- H1-10 (H1.10 linker histone)
- IGF2 (insulin like growth factor 2)
- IGFBP3 (insulin like growth factor binding protein 3)
- JUNB (JunB proto-oncogene, AP-1 transcription factor subunit)
- LYN (LYN proto-oncogene, Src family tyrosine kinase)
- MYCL (MYCL proto-oncogene, bHLH transcription factor)
- OSMR (oncostatin M receptor)
- PTN (pleiotrophin)
- RAD23A (RAD23 nucleotide excision repair protein A)
- RAD51 (RAD51 recombinase)
- RBL1 (RB transcriptional corepressor like 1)
- RRAD (RRAD, Ras related glycolysis inhibitor and calcium channel regulator)
- SPP1 (secreted phosphoprotein 1)
- TGFBI (transforming growth factor beta induced)
- TIMP4 (TIMP metallopeptidase inhibitor 4)
- TLX1 (T cell leukemia homeobox 1)
- USP9X (ubiquitin specific peptidase 9 X-linked)
- VHL (von Hippel-Lindau tumor suppressor)
